# protein co-translational transfer of dolichol-linked oligosaccharide

Organism: Gallus gallus
Source: Gene Ontology annotations
Aspect: biological process
Evidence codes: IEA electronic annotation

A N-linked protein glycosylation process in which the preassembled dolichol-linked oligosaccharide precursor is transfered post-translationally to an asparagine residue within the motif Asn-X-Ser/Thr of the target protein. This is mediated by the OSTA complex.

Genes annotated directly (1):
- STT3B (STT3B, catalytic subunit of the oligosaccharyltransferase complex): involved in, IEA

Identifier: GO:0180058
Synonyms: protein cotranslational transfer of dolichol-linked oligosaccharide; protein N-linked glycosylation via asparagine, co-translational; protein N-linked glycosylation via asparagine, cotranslational
Parent terms: is a glycoprotein biosynthetic process; part of protein N-linked glycosylation
